Disease: immunodeficiency 85
Species: Rattus norvegicus
Database: Alliance of Genome Resources disease annotations
Description: A primary immunodeficiency disease characterized by onset of atopic eczema and recurrent respiratory infections in the first decade of life that has material basis in heterozygous mutation in the TOM1 gene on chromosome 22q12.
Identifier: DOID:0061055
Synonyms: IMD85; immunodeficiency 85 and autoimmunity
Parent terms: is a autosomal dominant disease; is a autoimmune disease; is a primary immunodeficiency disease
Evidence codes: IEA electronic annotation

Associated genes (1):
- Tom1 (target of myb1 membrane trafficking protein): implicated via orthology, IEA based on TOM1 (Hsa)
